# multiple familial trichoepithelioma 1

Organism: Caenorhabditis elegans
Source: Alliance of Genome Resources disease annotations
Evidence codes: IEA electronic annotation

A facial dermatosis that has material basis in heterozygous mutation in the CYLD gene on chromosome 16q12.

Associated genes (1):
- cyld-1 (ubiquitinyl hydrolase 1): implicated via orthology, IEA based on CYLD (Hsa)

Identifier: DOID:0061187
Synonyms: Brooke-Fordyce trichoepitheliomas; EAC; epithelioma adenoides cysticum of Brooke; hereditary multiple benign cystic epithelioma; MFT1
Parent terms: is a autosomal dominant disease; is a facial dermatosis
